Gene set: PCNA-related progressive neurodegenerative photosensitivity syndrome ORPHA:438134
Species: Homo sapiens
Database: Enrichr library Orphanet Augmented 2021
Set type: genes associated with a disease
Resource: http://www.orphadata.org/

Genes (101):
LRR1, CDK1, KIFC1, CENPW, CCT3, CCT7, GMNN, TYMS, NUSAP1, EXO1, KIF4A, RFC3, FEN1, MND1, UBE2C, ACTL6A, DTL, ORC1, CDCA5, RACGAP1, AURKB, KPNA2, MCM7, XRCC6, PBK,
NUF2, CENPU, TOP2A, SNRPB, DEPDC1B, RRM1, KIF11, MCM6, HMMR, CDC25C, RAD51, MELK, MAD2L1, KIF2C, FANCI, DSCC1, RANBP1, AURKA, CCT6A, TPX2, MCM4, ZWINT, RCC1, ILF2, NDC1,
CDC6, RMI2, GINS2, C1QBP, NPM1, NCAPH, CDC20, CENPA, TRAIP, BIRC5, CCT2, MCM3, PLK4, POC1A, CCNA2, RRM2, CDCA8, MCM2, CCT8, PTTG1, CENPH, HASPIN, TTK, FBXO5, CCNB2,
KIF20A, CCT4, RAD51AP1, CDKN3, H2AZ1, CDCA2, UBE2T, BUB1, TK1, PCNA, CCNB1, RFC4, MTFR2, CKS2, ASF1B, CCT5, CKS1B, TRIP13, RAN, CDC25A, BUB1B, CDC45, NCAPG, OIP5, MIS18A,
CEP55
